negative regulation of T cell cytokine production
Bos taurus, Gene Ontology annotations

Any process that stops, prevents, or reduces the frequency, rate, or extent of T cell cytokine production.

Identifier: GO:0002725
Synonyms: down regulation of T cell cytokine production; down-regulation of T cell cytokine production; downregulation of T cell cytokine production; negative regulation of T lymphocyte cytokine production; negative regulation of T-cell cytokine production; negative regulation of T-lymphocyte cytokine production
Parent terms: is a negative regulation of T cell mediated immunity; is a negative regulation of cytokine production involved in immune response; is a regulation of T cell cytokine production
Regulates: negatively regulates T cell cytokine production
Child terms with annotated genes: negative regulation of T-helper 2 cell cytokine production (1)
Aspect: biological process
Evidence codes: IEA electronic annotation

Genes annotated directly (2):
- FOXP3 (forkhead box P3): involved in, IEA
- SMAD7 (SMAD family member 7): involved in, IEA

Further genes annotated to more specific terms (1):
- TBX21 (T-box transcription factor 21)
